Panel: Intellectual disability syndromic and non-syndromic (part 6 of 10)
Species: Homo sapiens
Database: PanelApp Australia gene panels (green: diagnostic grade; amber: borderline; red: low evidence)
Description: This panel was created by merging the ID panels used by Genetic Health Queensland and by the Victorian Clinical Genetics Services. Discrepant gene classifications reviewed and resolved by Chirag Patel and Zornitza Stark. This is a consensus panel used by VCGS, GHQ and RMH. This panel has been compared against the Genomics England PanelApp Intellectual Disability panel, and all discrepancies have been resolved, with reciprocal reviews provided to Genomics England, 11/3/2020.
Parent terms: is a Neurology and neurodevelopmental disorders

Genes on the panel, continued:
- KAT8: green, (monoallelic; Intellectual disability; seizures) PMID:31794431
- NDN: red, (unknown; Prader-Willi syndrome, MIM#	176270)
- FRMD5: green, (monoallelic; Neurodevelopmental disorder with eye movement abnormalities and ataxia, MIM# 620094) PMID:36206744
- GRIPAP1 (GRIP1 associated protein 1): red, (x-linked; GRIPAP1-related neurodevelopmental disorder MONDO:0001071) PMID:28285821
- RAP1B: green, (monoallelic; Thrombocytopenia 1 with multiple congenital anomalies and dysmorphic facies, MIM# 620654) PMID:32627184 PMID:26280580
- NR2F1: green, (monoallelic; Bosch-Boonstra-Schaaf optic atrophy syndrome, MIM# 615722) PMID:32275123
- SEMA6A: green, (monoallelic; Neurodevelopmental disorder, MONDO:0700092; SEMA6A-related)
- SCN1A: green, (unknown; Epileptic encephalopathy, early infantile, 6 (Dravet syndrome) 607208 Developmental and epileptic encephalopathy 6B, non-Dravet, MIM# 619317)
- FRRS1L: green, (biallelic; Epileptic encephalopathy, early infantile, 37, MIM#616981) PMID:27236917 PMID:27239025
- GNAI1 (G protein subunit alpha i1): green, (monoallelic; Neurodevelopmental disorder with hypotonia, impaired speech, and behavioral abnormalities, MIM# 619854) PMID:28135719 PMID:33473207
- PRKRA: red, (biallelic; Dystonia 16, MIM#612067)
- SEL1L: green, (biallelic; Neurodevelopmental disorder with hypotonia, poor growth, dysmorphic facies, and agammaglobulinaemia, MIM# 621068; Neurodevelopmental disorder with poor growth, )
- NAE1: green, (biallelic; Neurodevelopmental disorder with dysmorphic facies and ischiopubic hypoplasia, MIM# 620210) PMID:36608681
- YIF1B: green, (biallelic; Kaya-Barakat-Masson syndrome, MIM# 619125; Central hypotonia) PMID:32006098
- SLC4A10: green, (biallelic; Neurodevelopmental disorder with hypotonia and characteristic brain abnormalities, MIM# 620746)
- MAL: amber, (biallelic; Leukodystrophy, hypomyelinating, 28, MIM#  620978) PMID:35217805
- DPH1: green, (biallelic; Developmental delay with short stature, dysmorphic facial features, and sparse hair, MIM#616901) PMID:29362492 PMID:29410513
- CLN3: green, (biallelic; Ceroid lipofuscinosis, neuronal, 3 MIM#204200)
- ZIC1: green, (monoallelic; Structural brain anomalies with impaired intellectual development and craniosynostosis; OMIM #618736)
- HIKESHI: green, (biallelic; Leukodystrophy, hypomyelinating, 13, MIM# 616881) PMID:34111619 PMID:26545878
- SLC46A1: green, (biallelic; Folate malabsorption, hereditary, MIM# 229050) PMID:17446347 PMID:17129779
- POGZ: green, (monoallelic; White-Sutton syndrome, MIM# 616364; MONDO:0014606) PMID:33098347 PMID:31782611
- DDX17: green, (monoallelic; Neurodevelopmental disorder (MONDO#0700092), DDX17-related)
- GPATCH11: green, (biallelic; Neurodevelopmental disorder, MONDO:0700092, GPATCH11-related; Leber congenital amaurosis and developmental delay) PMID:39572588
- ZC3H14: amber, (biallelic; Mental retardation, autosomal recessive 56; OMIM# 617125) PMID:21734151 PMID:33710394
- RPL11: red, (monoallelic; Diamond-Blackfan anemia 7, MIM#612562)
- TMEM237: green, (biallelic; Joubert syndrome 14, MIM# 614424) PMID:22152675
- PURA: green, (monoallelic; Neurodevelopmental disorder with neonatal respiratory insufficiency, hypotonia, and feeding difficulties (OMIM 616158)) PMID:25439098 PMID:25342064
- SMG9: green, (biallelic; Heart and brain malformation syndrome, MIM#	616920; Neurodevelopmental disorder with intention tremor, pyramidal signs, dyspraxia, and ocular anomalies, MIM# 61) PMID:27018474 PMID:31390136
- FTL: red, (both monoallelic and biallelic (but biallelic mutations cause a more severe disease form); Neurodegeneration with brain iron accumulation 3, MIM#606159; Hyperferritinemia-cataract syndrome, MIM#600886)
- NDUFA2: green, (biallelic; Mitochondrial complex I deficiency, nuclear type 13, MIM#618235) PMID:18513682 PMID:28857146
- VMA22: green, (biallelic; Congenital disorder of glycosylation, type IIo MIM# 616828)
- IRX5: green, (biallelic; Hamamy syndrome, MIM# 611174) PMID:22581230 PMID:27453922
- ICE1: amber, (biallelic; Intellectual disability, cerebral atrophy) PMID:31130284
- RREB1 (ras responsive element binding protein 1): green, (monoallelic; Rasopathy, MONDO:0021060, RREB1-related) PMID:32938917 PMID:38332451
- AGPS: red, (biallelic; Rhizomelic chondrodysplasia punctata, type 3, MIM#600121)
- COL4A2: green, (monoallelic; Brain small vessel disease 2, MIM#	614483; familial porencephaly MONDO:0020496) PMID:36324412 PMID:39016117
- ASNS (asparagine synthetase (glutamine-hydrolyzing)): green, (unknown; Asparagine synthetase deficiency, MIM#615574)
- FOSL2: green, (monoallelic; Aplasia cutis-enamel dysplasia syndrome, MIM# 620789) PMID:36197437
- LMNB2: green, (monoallelic; Microcephaly 27, primary, autosomal dominant, MIM# 619180; Congenital microcephaly) PMID:33033404
- GRPR: red, (unknown)
- TINF2: green, (monoallelic; Revesz syndrome, MIM# 268130) PMID:1404302 PMID:18252230
- NKAP: green, (x-linked; intellectual developmental disorder, X-linked, syndromic, Hackmann-Di Donato type, MONDO:0026733, MIM#301039) PMID:26358559 PMID:26350204
- ZMYM3: green, (x-linked; Intellectual developmental disorder, X-linked 112, MIM# 301111) PMID:24721225 PMID:36586412
- UBE4A: green, (biallelic; Neurodevelopmental disorder with hypotonia and gross motor and seech delay, MIM# 619639)
- U2AF2: green, (monoallelic; Developmental delay, dysmorphic facies, and brain anomalies, MIM# 620535) PMID:34112922 PMID:37092751
- BBS2: green, (biallelic; Bardet-Biedl syndrome 2 MONDO:0014432) PMID:11285252 PMID:11567139
- CEP85L: green, (monoallelic; Lissencephaly, posterior predominant) PMID:32097630
- PNP: red, (biallelic; Immunodeficiency due to purine nucleoside phosphorylase deficiency, MIM#613179)
- MMADHC: green, (biallelic; Homocystinuria, cblD type, variant 1 MIM#277410; Methylmalonic aciduria and homocystinuria, cblD type MIM#277410) PMID:20301409 PMID:37420116
- GFAP (glial fibrillary acidic protein): green, (monoallelic; Alexander disease MONDO:0008752) PMID:20301351
- NSUN3: green, (biallelic; Combined oxidative phosphorylation deficiency 48, MIM# 619012) PMID:27356879 PMID:32488845
- DHCR7: green, (biallelic; Smith-Lemli-Opitz syndrome MONDO:0010035)
- CEP83: green, (biallelic; Nephronophthisis 18, MIM# 615862; MONDO:0014374) PMID:24882706 PMID:33938610
- RFT1: green, (biallelic; Congenital disorder of glycosylation, type In, MIM# 612015; RFT1-CDG, MONDO:0012783) PMID:18313027 PMID:19701946
- IFT38: red, (biallelic; Leber congenital amaurosis, MONDO:0018998, CLUAP1-related; Ciliopathy, MONDO:0005308, CLUAP1-related) PMID:34209753 PMID:28679688
- GYS2: red, (biallelic; Glycogen storage disease 0, liver, MIM#240600)
- KDM2A (lysine demethylase 2A): green, (monoallelic; Neurodevelopmental disorder, MONDO:0700092, KDM2A-related) PMID:41468891
- ARID3A: red, (monoallelic; Cornelia de Lange syndrome - MONDO:0016033) PMID:40677927
- PTBP1: green, (monoallelic; STAD syndrome, MIM# 621495) PMID:40965981
- DHRSX: green, (biallelic; Congenital disorder of glycosylation, type 1DD, MIM# 301133) PMID:38821050
- BCS1L: green, (biallelic; Bjornstad syndrome MONDO:0009872) PMID:9777342 PMID:17314340
- SRPX2 (sushi repeat containing protein X-linked 2): red, (x-linked; Rolandic epilepsy, mental retardation, and speech dyspraxia, MIM# 300643) PMID:16497722 PMID:23933820
- B3GAT3: red, (biallelic; Multiple joint dislocations, short stature, craniofacial dysmorphism, with or without congenital heart defects, MIM#245600)
- AGO3: red, (monoallelic; Intellectual disability) PMID:25271087
- DEPDC5: green, (monoallelic; Epilepsy, familial focal, with variable foci 1, MIM#604364) PMID:31444548 PMID:23542697
- ARHGAP31: amber, (monoallelic; Adams-Oliver syndrome 1, MIM#100300)
- DDOST: green, (biallelic; DDOST-congenital disorder of glycosylation MONDO:0013789) PMID:22305527 PMID:34462534
- MAN2A2: amber, (biallelic; Congenital disorder of glycosylation, MONDO:0015286, MAN2A2-reated) PMID:36357165 PMID:40628855
- PAK3 (p21 (RAC1) activated kinase 3): green, (x-linked; Mental retardation, X-linked 30/47, MIM# 300558; Intellectual disability) PMID:9731525 PMID:10946356
- CCDC82: green, (biallelic; Neurodevelopmental disorder, MONDO:0700092, CCDC82-related) PMID:35373332 PMID:35118659
- DPAGT1: green, (biallelic; Congenital disorder of glycosylation, type Ij, MIM# 608093; DPAGT1-CDG MONDO:0011964) PMID:12872255 PMID:22492991
- TRMT10A: green, (biallelic; Microcephaly, short stature, and impaired glucose metabolism 1, MIM# 616033; MONDO:0000208) PMID:24204302 PMID:25053765
- CELSR1: green, (biallelic; Neurodevelopmental disorder (MONDO:0700092), CELSR1-related) PMID:41530147 PMID:36453712
- NDE1: green, (biallelic; Microcephaly with lissencephaly and/or hydranencephaly, MONDO:0700116) PMID:21529752 PMID:21529751
- CSMD1: green, (biallelic; complex neurodevelopmental disorder MONDO:0100038)
- PIGB: green, (biallelic; Developmental and epileptic encephalopathy 80, MIM# 618580; Acrofrontofacionasal dysplasia 1, MIM# 201180) PMID:31256876 PMID:34400385
- GATA6: green, (monoallelic; Pancreatic agenesis and congenital heart defects, MIM#600001) PMID:22158542
- PANK2: red, (biallelic; Neurodegeneration with brain iron accumulation 1, MIM#234200)
- GIT1: green, (biallelic; Neurodevelopmental disorder, MONDO:0700092, GIT1-related) PMID:42360756
- RERE: green, (monoallelic; Neurodevelopmental disorder with or without anomalies of the brain, eye, or heart, MIM# 616975) PMID:27087320 PMID:23451234
- DDB1: green, (monoallelic; White-Kernohan syndrome, MIM# 619426) PMID:33743206
- DCPS: green, (biallelic; Al-Raqad syndrome, MIM#616459) PMID:25701870 PMID:30289615
- JPH3: amber, (both monoallelic and biallelic; Neurodevelopmental disorder, MONDO:0700092, JPH3-related; Intellectual disability) PMID:33824468 PMID:36273396
- RARS2: green, (biallelic; Pontocerebellar hypoplasia, type 6, MIM# 611523) PMID:17847012 PMID:20635367
- FKBP4: amber, (biallelic; complex neurodevelopmental disorder MONDO:0100038)
- BBS12: green, (biallelic; Bardet-Biedl syndrome 12 MONDO:0014440) PMID:17160889 PMID:20827784
- CLN5: green, (biallelic; Ceroid lipofuscinosis, neuronal, 5, MIM# 256731; MONDO:0009745) PMID:20157158
- KAT5: green, (monoallelic; Neurodevelopmental disorder with dysmorphic facies, sleep disturbance, and brain abnormalities (NEDFASB), MIM#619103; Severe global developmental delay) PMID:32822602
- MLH1: red, (both monoallelic and biallelic; Mismatch repair cancer syndrome, OMIM #276300; Muir-Torre syndrome, OMIM #158320)
- CKAP2L: green, (biallelic; Filippi syndrome, MIM# 272440) PMID:25439729 PMID:33913579
- ATP5F1E: amber, (biallelic; Mitochondrial complex V (ATP synthase) deficiency, nuclear type 3 MIM#614053) PMID:34954817 PMID:20566710
- COX15 (cytochrome c oxidase assembly factor COX15): green, (biallelic; Mitochondrial complex IV deficiency, nuclear type 6, MIM# 615119) PMID:33746038 PMID:32232962
- PSMC5: green, (monoallelic; Yu-Kury neurodevelopmental syndrome, MIM# 621565) PMID:33057194
- DEAF1 (DEAF1 transcription factor): green, (both monoallelic and biallelic; Neurodevelopmental disorder with hypotonia, impaired expressive language, and with or without seizures 617171; Vulto-van Silfout-de Vries syndrome 615828) PMID:30923367 PMID:24726472
- CAMK2A: green, (both monoallelic and biallelic (but biallelic mutations cause a more severe disease form); Mental retardation, autosomal recessive 63 MIM#618095; Mental retardation, autosomal dominant 53 MIM#617798) PMID:32600977 PMID:29784083
- UFC1: green, (biallelic; Neurodevelopmental disorder with spasticity and poor growth; OMIM #618076)
- COLEC10: red, (biallelic; 3MC syndrome 3, MIM# 248340) PMID:28301481
- TMEM218: green, (biallelic; Joubert syndrome 39, MIM#619562) PMID:33791682 PMID:25161209
- RALGAPA1: green, (biallelic; Neurodevelopmental disorder with hypotonia, neonatal respiratory insufficiency, and thermodysregulation MIM#618797) PMID:32004447
- SOS2: green, (monoallelic; Noonan syndrome 9, MIM#	616559)
- GRIN2A: green, (both monoallelic and biallelic; Epilepsy, focal, with speech disorder and with or without mental retardation, MIM# 245570) PMID:30544257 PMID:35983985
- COX4I2: red, (unknown; Exocrine pancreatic insufficiency, dyserythropoietic anemia, and calvarial hyperostosis, MIM#612714) PMID:19268275 PMID:22730437
- VAMP2 (vesicle associated membrane protein 2): green, (monoallelic; Neurodevelopmental disorder with hypotonia and autistic features with or without hyperkinetic movements 618760; Cortical visual impairment)
- DRD1: green, (biallelic; Neurodevelopmental disorder, MONDO:0700092, DRD1-related) PMID:41966088 PMID:37048120
- DPM1: green, (biallelic; Congenital disorder of glycosylation, type Ie, MIM# 608799) PMID:10642602 PMID:23856421
- MAGEL2: green, (monoallelic; Schaaf-Yang syndrome, MIM# 615547) PMID:24076603 PMID:31397880
- SDHA: green, (biallelic; Mitochondrial complex II deficiency, nuclear type 1 MIM#252011) PMID:1492653 PMID:23322652
- POLR2A: green, (monoallelic; Neurodevelopmental disorder with hypotonia and variable intellectual and behavioral abnormalities, MIM#	618603) PMID:31353023
- MED13L: green, (monoallelic; syndromic intellectual disability MONDO:0000508) PMID:28645799 PMID:29511999
- JAM3: green, (biallelic; Hemorrhagic destruction of the brain, subependymal calcification, and cataracts, MIM# 613730) PMID:23255084 PMID:21109224
- TSHZ3: amber, (monoallelic; congenital anomaly of kidney and urinary tract MONDO:0019719) PMID:27668656 PMID:34919690
- NDST1: green, (biallelic; Mental retardation, autosomal recessive 46 - MIM#616116) PMID:25125150 PMID:21937992
- UBE3B: green, (biallelic; Kaufman oculocerebrofacial syndrome, MIM# 244450; MONDO:0009485) PMID:23200864 PMID:23200864
- GABRA5: green, (monoallelic; Epileptic encephalopathy, early infantile, 79; OMIM #618559) PMID:29961870
- GPC3: green, (x-linked; Simpson-Golabi-Behmel syndrome MONDO:0010731)
- SLC5A5 (solute carrier family 5 member 5): amber, (biallelic; Thyroid dyshormonogenesis 1, MIM# 274400)
- GABBR2 (gamma-aminobutyric acid type B receptor subunit 2): green, (monoallelic; Neurodevelopmental disorder with poor language and loss of hand skills, 617903) PMID:29100083 PMID:28061363
- NAA10: green, (x-linked; Microphthalmia, syndromic 1, MIM# 309800; Ogden syndrome MIM#300855) PMID:30842225 PMID:34075687
- AP3B2: green, (biallelic; Early-onset epileptic encephalopathy with optic atrophy, MIM#617276) PMID:27889060
- KIF5A: amber, (monoallelic; Spastic paraplegia 10, autosomal dominant, MIM# 604187; inherited neurodegenerative disorder MONDO:0024237) PMID:18853458
- RAPGEF2: green, (monoallelic; Neurodevelopmental disorder, MONDO:0700092; amyotrophic lateral sclerosis MONDO:0004976) PMID:41556274 PMID:30636905
- DKC1: green, (x-linked; DKC1-related disorder MONDO:0100152)
- CYP2U1: red, (biallelic; Spastic paraplegia 56, autosomal recessive, MIM#615030)
- SPTBN5: red, (monoallelic; Neurodevelopmental disorder, MONDO:0700092, SPTBN5-related) PMID:35782384 PMID:36117916
- PHF21A: green, (monoallelic; Intellectual developmental disorder with behavioral abnormalities and craniofacial dysmorphism with or without seizures, MIM# 618725) PMID:30487643
- ITCH: amber, (biallelic; Autoimmune disease, multisystem, with facial dysmorphism, MIM#613385) PMID:20170897 PMID:31091003
- PEDS1: amber, (biallelic; Neurodevelopmental disorder, MONDO:0700092, PEDS1-related) PMID:41491239
- VWA3B: green, (biallelic; Spinocerebellar ataxia, autosomal recessive 22 MIM#616948) PMID:26157035 PMID:41673450
- KIF1B: red, (biallelic; Hypotonia; coloboma) PMID:33710394
- NPC2 (NPC intracellular cholesterol transporter 2): green, (biallelic; Niemann-pick disease, type C2, MIM# 607625; MONDO:0011873) PMID:11125141 PMID:17470133
- WDR37: green, (monoallelic; Neurooculocardiogenitourinary syndrome; OMIM #618652) PMID:31327510
- DDX3X: green, (x-linked; Intellectual developmental disorder, X-linked, syndrome, Snijders Blok type MIM# 300958) PMID:30266093 PMID:26235985
- SP7: red, (biallelic; Osteogenesis imperfecta, type XII; OMIM # 613849)
- NFIB: green, (monoallelic; Macrocephaly, acquired, with impaired intellectual development, MIM#618286) PMID:30388402
- PRDM8: red, (biallelic; Epilepsy, progressive myoclonic, 10, MIM#616640) PMID:22961547
- HEATR5B: amber, (biallelic; Pontocerebellar hypoplasia MONDO:0020135, HEATR5B-related) PMID:33824466
- LGI1: green, (biallelic; Developmental and epileptic encephalopathy 121, MIM# 621475)
- YWHAE: green, (monoallelic; Neurodevelopmental disorder, MONDO:0700092) PMID:36999555
- CTSA: green, (biallelic; Galactosialidosis MONDO:0009737) PMID:23915561 PMID:36713078
- SYNCRIP: green, (monoallelic; Global developmental delay; Intellectual disability) PMID:34157790 PMID:30504930
- RNU2-2: green, (both monoallelic and biallelic; Developmental and epileptic encephalopathy 119, MIM# 621304) PMID:40210679 PMID:40442284
- CCDC22: green, (x-linked; Ritscher-Schinzel syndrome 2, MIM# 300963) PMID:21826058 PMID:24916641
- KLF7: green, (monoallelic; Neurodevelopmental disorder (MONDO:0700092), KLF7-related) PMID:29251763
- FDXR: green, (biallelic; Neurodevelopmental disorder with mitochondrial abnormalities, optic atrophy, and developmental regression, MIM# 620887; Auditory neuropathy and optic atrophy, M) PMID:30250212 PMID:29040572
- NSRP1: green, (biallelic; Epilepsy; Cerebral palsy) PMID:34385670
- PCDH12: green, (biallelic; Diencephalic-mesencephalic junction dysplasia syndrome 1, MIM#251280) PMID:27164683 PMID:30178464
- DIP2C: green, (monoallelic; Neurodevelopmental disorder (MONDO#0700092), DIP2C-related)
- ZBTB18: green, (monoallelic; Mental retardation, autosomal dominant 22, MIM# 612337; Intellectual disability) PMID:29573576
- SF3B4: red, (monoallelic; Acrofacial dysostosis 1, Nager type, MIM#154400)
- NEMF: green, (both monoallelic and biallelic; Intellectual developmental disorder with speech delay and axonal peripheral neuropathy, MIM# 619099; Intellectual disability) PMID:32934225
- PCBD1: red, (biallelic; Hyperphenylalaninemia, BH4-deficient, D, MIM#264070)
- HSD17B10: green, (x-linked; HSD10 mitochondrial disease MONDO:0010327) PMID:22132097 PMID:17618155
- HNRNPU: green, (monoallelic; Developmental and epileptic encephalopathy 54 MIM# 617391) PMID:28944577 PMID:28393272
- TUBB2B (tubulin beta 2B class IIb): green, (monoallelic; Cortical dysplasia, complex, with other brain malformations 7 MIM#610031) PMID:11425694 PMID:23001566
- LARGE1: green, (biallelic; Muscular dystrophy-dystroglycanopathy (congenital with brain and eye anomalies), type A, 6, MIM# 613154; Muscular dystrophy-dystroglycanopathy (congenital with ) PMID:12966029 PMID:19067344
- CRPPA: green, (biallelic; Muscular dystrophy-dystroglycanopathy (congenital with brain and eye anomalies), type A, 7, MIM#614643) PMID:23288328
- HOXA1: green, (biallelic; Bosley-Salih-Alorainy syndrome, MIM#601536 and Athabaskan brainstem dysgenesis syndrome, MIM#601536)
- ROBO1: green, (biallelic; Neurooculorenal syndrome, MIM# 620305) PMID:28286008 PMID:30692597
- CFAP418: amber, (biallelic; Bardet-Biedl syndrome 21, MIM#617406) PMID:26854863 PMID:27008867
- SLC20A2: amber, (biallelic; Basal ganglia calcification, idiopathic, 1, MIM#213600) PMID:41458256 PMID:35881308
- TSEN54: green, (biallelic; Pontocerebellar hypoplasia type 2A 277470; Pontocerebellar hypoplasia type 4 225753) PMID:20301773 PMID:41825724
- GK: green, (x-linked; inborn glycerol kinase deficiency MONDO:0010613; X-linked adrenal hypoplasia congenita MONDO:0010264) PMID:37091526 PMID:33212314
- VPS53: green, (biallelic; Pontocerebellar hypoplasia, type 2E, OMIM #615851) PMID:24577744 PMID:12920088
- IRS1: amber, (biallelic; Syndromic disease, MONDO: 0002254, IRS1-related)
- PLCB1: green, (biallelic; Epileptic encephalopathy, early infantile, 12 (MIM#613722)) PMID:24684524 PMID:20833646
- CTDP1: green, (biallelic; congenital cataracts-facial dysmorphism-neuropathy syndrome MONDO:0011402) PMID:20301787
- TUBGCP6: green, (biallelic; Microcephaly and chorioretinopathy, autosomal recessive, 1, MIM#251270) PMID:25344692 PMID:22279524
- NDUFS8: green, (biallelic; Mitochondrial complex I deficiency, nuclear type 2 MIM#618222) PMID:23430795 PMID:9837812
- MACROD2: red, (monoallelic; Syndromic disease, MONDO:0002254, MACROD2-related)
- TECPR2: green, (biallelic; Spastic paraplegia 49, autosomal recessive, 615031; Autonomic-sensory neuropathy) PMID:23176824 PMID:26542466
- CCDC88C (coiled-coil and HOOK domain protein 88C): green, (biallelic; Hydrocephalus, nonsyndromic, autosomal recessive 236600 AR) PMID:25062847 PMID:30398676
- MT-ATP6: green, (mitochondrial; Mitochondrial complex V (ATP synthase) deficiency, MONDO:0014471, MT-ATP6-related) PMID:40112238
- AMOTL1: green, (monoallelic; Craniofaciocardiohepatic syndrome, MIM# 621192) PMID:36751037
- AXIN1: green, (biallelic; Craniometadiaphyseal osteosclerosis with hip dysplasia, MIM# 620558)
- EIF2B2 (eukaryotic translation initiation factor 2B subunit beta): red, (biallelic; Leukoencephalopathy with vanishing white matter, MIM#603896)
- EXOC8: green, (biallelic; neurodevelopmental disorder with microcephaly, seizures, and brain atrophy MONDO:0033662) PMID:32103185 PMID:22700954
- NDUFAF6: amber, (biallelic; Mitochondrial complex I deficiency, nuclear type 17, MIM#618239) PMID:26741492 PMID:18614015
- ZBTB24: green, (biallelic; Immunodeficiency-centromeric instability-facial anomalies syndrome 2; OMIM # 614069) PMID:21906047 PMID:21596365
- ZMYND8: green, (monoallelic; Neurodevelopmental disorder, MONDO:0700092, ZMYND8-related; Delayed speech and language development) PMID:35916866 PMID:32530565
- PDE10A: green, (biallelic; Dyskinesia, limb and orofacial, infantile-onset, MIM#616921) PMID:27058446
- KCNB2: green, (monoallelic; neurodevelopmental disorder MONDO:0700092, KCNB2-related) PMID:38503299
- HIVEP2: green, (monoallelic; Mental retardation, autosomal dominant 43, MIM# 616977) PMID:26153216 PMID:27003583
- EOMES: red, (biallelic; Microcephaly) PMID:17353897
- B4GALT7: green, (biallelic; Ehlers-Danlos syndrome, spondylodysplastic type, 1, MIM# 130070) PMID:23956117 PMID:24755949
- XPO1: green, (monoallelic; Neurodevelopmental disorder, XPO1-related, MONDO:0700092) PMID:40819229
- PCYT2: green, (biallelic; Global developmental delay with regression; spastic para- or tetra paresis) PMID:31637422
- PREX1: red, (monoallelic; Neurodevelopmental disorder (MONDO:0700092), PREX1-related) PMID:42399407 PMID:26621702
- KIF11: green, (monoallelic; Microcephaly with or without chorioretinopathy, lymphoedema, or mental retardation, MIM# 152950; MONDO:0007918) PMID:24281367 PMID:22284827
- LRRC8C: amber, (monoallelic; TIMES syndrome MIM#621056) PMID:39623139
- RPIA: green, (biallelic; Ribose 5-phosphate isomerase deficiency, MIM 608611) PMID:14988808 PMID:10589548
- LMAN2L: green, (both monoallelic and biallelic; Intellectual developmental disorder, autosomal dominant 69 MIM#617863; Intellectual developmental disorder, autosomal recessive 52 MIM#616887) PMID:31020005 PMID:26566883
- PPP2R5C: green, (monoallelic; Houge-Janssens syndrome 4, MIM# 621185) PMID:25972378
- RBL2: green, (biallelic; Intellectual disability; Brunet-Wagner neurodevelopmental syndrome MIM#619690) PMID:32105419 PMID:9806916
- SMS (spermine synthase): green, (x-linked; Intellectual developmental disorder, X-linked syndromic, Snyder-Robinson type, MIM# 309583; Syndromic X-linked intellectual disability Snyder type, MONDO:001066) PMID:30237987 PMID:34177437
- POLRMT: green, (both monoallelic and biallelic; Combined oxidative phosphorylation deficiency 55, MIM# 619743; intellectual disability) PMID:33602924
- CLCNKB (chloride voltage-gated channel Kb): green, (other; Bartter syndrome, type 3, MIM#607364; Bartter syndrome, type 4b, digenic, MIM#613090) PMID:18310267 PMID:29254190
- HYLS1 (HYLS1 centriolar and ciliogenesis associated): amber, (biallelic; Hydrolethalus syndrome, MIM#236680)
- BSND: green, (biallelic; Bartter syndrome, type 4a, MIM#602522)
- PIGT: green, (biallelic; Multiple congenital anomalies-hypotonia-seizures syndrome 3, MIM# 615398, MONDO:0014165) PMID:30976099 PMID:25943031
- ORC1: red, (biallelic; Meier-Gorlin syndrome 1, MIM# 224690)
- TNRC6B: green, (monoallelic; Global developmental delay with speech and behavioural abnormalities, MIM# 619243) PMID:32152250 PMID:28135719
- MDGA2: green, (biallelic; Developmental and epileptic encephalopathy 122, MIM# 621608) PMID:40168357
- PRPF8: green, (monoallelic; Neurodevelopmental disorder MONDO:0700092, PRPF8-related; Retinitis pigmentosa 13 - MIM#600059) PMID:35543142
- RAP1GDS1: green, (biallelic; Alfadhel syndrome, MIM# 620655) PMID:32431071 PMID:33875846
- SAMHD1: green, (biallelic; Aicardi-Goutieres syndrome 5, MIM# 612952) PMID:20301648 PMID:29239743
- MGA: amber, (monoallelic; Syndromic disease, MONDO:0002254, MGA-related) PMID:39600096 PMID:20044811
- MN1: green, (monoallelic; CEBALID syndrome, MIM#618774; Intellectual disability) PMID:31834374 PMID:31839203
- SCYL2: green, (biallelic; Arthrogryposis multiplex congenita 4, neurogenic, with agenesis of the corpus callosum, MIM# 618766) PMID:31960134 PMID:26203146
- SLC25A20: red, (biallelic; Carnitine-acylcarnitine translocase deficiency, MIM#212138)
- IDUA: green, (biallelic; mucopolysaccharidosis type 1 MONDO:0001586) PMID:20301341
- TPH2 (tryptophan hydroxylase 2): red, (monoallelic; {Attention deficit-hyperactivity disorder, susceptibility to, 7} 613003) PMID:18347598
- SMC3: green, (monoallelic; Cornelia de Lange syndrome 3 MONDO:0012555) PMID:20301283
- AGO1: green, (monoallelic; Neurodevelopmental disorder with language delay and behavioral abnormalities, with or without seizures, MIM# 620292) PMID:30213762 PMID:22495306
- FBRSL1: green, (monoallelic; Malformation and intellectual disability syndrome)
- PRKN: red, (biallelic; Parkinson disease, juvenile, type 2, MIM#600116)
- CWF19L1: green, (biallelic; Spinocerebellar ataxia, autosomal recessive 17, MIM#616127; intellectual disability, developmental delay) PMID:25361784 PMID:15981765
- FGF13 (fibroblast growth factor 13): green, (x-linked; Developmental and epileptic encephalopathy 90, MIM# 301058; Intellectual developmental disorder, X-linked 110, MIM# 301095) PMID:33245860 PMID:34184986
- FKRP: green, (biallelic; myopathy caused by variation in FKRP MONDO:0700066) PMID:33200426 PMID:11053680
- ACACA: amber, (biallelic; Acetyl-CoA carboxylase deficiency, MIM# 613933) PMID:34552920 PMID:10677481
- CAMK2G: amber, (monoallelic; Intellectual developmental disorder, autosomal dominant 59 MIM#	618522) PMID:30184290 PMID:23033978
- MAP2K2: green, (monoallelic; Cardiofaciocutaneous syndrome 3, MIM# 615279) PMID:20358587 PMID:16439621
- MACF1: green, (both monoallelic and biallelic; Lissencephaly 9 with complex brainstem malformation, MIM#618325; Neurodevelopmental disorder (MONDO:0700092), MACF1-related) PMID:30471716 PMID:30842214
- C2orf69: green, (biallelic; Combined oxidative phosphorylation deficiency-53 (COXPD53), MIM#619423) PMID:34038740 PMID:33945503
- COQ5: green, (biallelic; Coenzyme Q10 deficiency, primary, 9 MIM#619028) PMID:29044765 PMID:37599337
- AUH: green, (biallelic; 3-methylglutaconic aciduria, type I, MIM# 250950)
- EP300: green, (monoallelic; Rubinstein-Taybi syndrome MONDO:0019188)
- MT-TE: green, (mitochondrial; Mitochondrial disease (MONDO:0044970), MT-TE-related) PMID:8155739 PMID:21194154
- TTL: amber, (biallelic; complex neurodevelopmental disorder MONDO:0100038)
- JAKMIP1: amber, (monoallelic; Neurodevelopmental disorder (MONDO#0700092), JAKMIP1-related) PMID:29158550 PMID:26627310
- TNK2: amber, (both monoallelic and biallelic; late onset infantile epilepsy; Mayer-Rokitansky-K ster-Hauser syndrome) PMID:27977884 PMID:23686771
- CDC42: green, (monoallelic; Takenouchi-Kosaki syndrome, MIM#616737) PMID:29925821 PMID:26708094
- ELP2: green, (biallelic; intellectual disability, autosomal recessive 58 MONDO:0014996)
- KAT6B: green, (monoallelic; KAT6B-related multiple congenital anomalies syndrome MONDO:0036042)
- SRCAP: green, (monoallelic; Floating-Harbor syndrome MIM#136140; Developmental delay, hypotonia, musculoskeletal defects, and behavioral abnormalities, MIM#	619595) PMID:33909990
- ABCD1: green, (x-linked; Adrenoleukodystrophy, MIM# 300100)
- CSNK2B: green, (monoallelic; Poirier-Bienvenu neurodevelopmental syndrome , MIM#618732) PMID:28585349 PMID:28762608
- ACTG1: green, (monoallelic; Baraitser-Winter syndrome 2, MIM#614583)
- THAP12: red, (monoallelic; Neurodevelopmental disorder, MONDO:0700092, THAP12-related)
- NDUFS1 (NADH:ubiquinone oxidoreductase core subunit S1): green, (biallelic; Mitochondrial complex I deficiency, nuclear type 5, MIM# 618226) PMID:20382551
- PPID: red, (monoallelic; Stutter disorder, (MONDO:0000723), PPID-related) PMID:37977818
- NUBPL: green, (biallelic; Mitochondrial complex I deficiency, nuclear type 21 - MIM#618242) PMID:20818383 PMID:32518176
- BRF2: green, (biallelic; Syndromic disease, MONDO:0002254, BRF2-related) PMID:40229899
- PLP1: green, (x-linked; Pelizeaus-Merzbacher spectrum disorder MONDO:0010714)
- SPG11 (SPG11 vesicle trafficking associated, spatacsin): green, (biallelic; Spastic paraplegia 11, autosomal recessive 604360) PMID:33581793
- FGF14: green, (monoallelic; Spinocerebellar ataxia 27, MIM# 609307; Vestibulocerebellar disorder with predominant ocular signs, MIM# 193003)
- TMX2: green, (biallelic; Microcephaly; ID) PMID:31735293 PMID:31586943
- GALT: green, (biallelic; Galactosemia, MIM#230400)
- PRR12: green, (monoallelic; Neuroocular syndrome, MIM#619539; Intellectual disability) PMID:29556724 PMID:33824499
- EIF2B5: red, (biallelic; Leukoencephalopathy with vanishing white matter, MIM#603896)
- NEGR1: red, (unknown)
- EIF2AK2: green, (monoallelic; Intellectual disability; white matter abnormalities) PMID:32197074
- CHASERR: green, (monoallelic; Neurodevelopmental disorder with dysmorphic facies, absent speech and ambulation, and brain abnormalities, MIM# 621012) PMID:39442041
- DDX23: green, (monoallelic; Neurodevelopmental disorder, MONDO:0700092, DDX23-related) PMID:33057194 PMID:34050707
